# integrin binding

Organism: Saccharomyces cerevisiae S288C
Source: Gene Ontology annotations
Aspect: molecular function
Evidence codes: IBA biological aspect of ancestor

Binding to an integrin.

Genes annotated directly (1):
- ZPS1 (Zps1p): enables, IBA

Identifier: GO:0005178
Parent terms: is a signaling receptor binding; is a protein-containing complex binding; is a cell adhesion molecule binding
